# negative regulation of organ growth

Organism: Bos taurus
Source: Gene Ontology annotations
Aspect: biological process
Evidence codes: IBA biological aspect of ancestor; IEA electronic annotation

Any process that stops, prevents, or reduces the frequency, rate or extent of growth of an organ of an organism.

Genes annotated directly (3):
- SLC6A4 (solute carrier family 6 member 4): involved in, IEA
- WWC1 (WW and C2 domain containing 1): involved in, IBA; IEA
- WWC2 (WW and C2 domain containing 2): involved in, IBA; IEA

Further genes annotated to more specific terms (2):
- VGLL4 (vestigial like family member 4)
- NOG (noggin)

Identifier: GO:0046621
Parent terms: is a regulation of organ growth; is a negative regulation of developmental growth; is a negative regulation of multicellular organismal process
Regulates: negatively regulates organ growth
Child terms with annotated genes: negative regulation of heart growth (2)
